Set: Patent ductus arteriosus
Species: Homo sapiens
Database: Enrichr library Rare Diseases AutoRIF ARCHS4 Predictions
Set type: genes associated with a disease
Resource: https://amp.pharm.mssm.edu/geneshot/

Genes (200):
SAA4, CFH, APOC3, F11, HAO1, SLC22A7, ORM1, F5, SEC16B, C1RL, MASP2, FCN2, PLEKHM2, FGL1, ALB, HGFAC, APOA5, NR1I2, SERPINC1, FGG, DPYS, TMBIM1, ACOX2, APOH, SLC39A14,
RBP4, AADAC, EHHADH, CFHR5, NUCB1, C6, ABCB11, VTN, GLUD1, TDO2, ANGPTL3, TF, HABP2, APOC2, PC, C8B, TAT, UGT1A4, CERS2, CFHR3, PRODH2, ACOT12, SERPING1, FMO3, SLC28A1,
AKR1C4, ABCG8, C4BPA, RP5-966M1.6, RRBP1, F2, GCKR, MST1, C3, ADI1, C1R, CFHR1, C2, FGA, HP, ASGR2, AMDHD1, AFM, HSD17B6, CYP8B1, APOC4-APOC2, PAH, APCS, ITIH1, UROC1,
UGT2B4, ARG1, RP4-608O15.3, TMPRSS6, BHMT2, ANG, RGN, F7, MGAT1, C1S, PCSK6, A1CF, ECHDC2, PLG, SLCO1B1, TMEM127, UGT1A3, CFI, UGT2B7, EPHX1, CFHR4, CYP2C8, SERPINF2, C9, POR,
CYP4A11, HRG, GJB1, ADH6, C3P1, ACAA1, KNG1, TGOLN2, ORM2, SERPINA4, OTC, ACSM2B, SULT2A1, FTCD, H6PD, GYS2, CYP2A6, HNF4A, FURIN, HGD, CYP2D6, CFHR2, ADH1C, SLC25A47, C8A,
GNMT, OAF, LDHD, LAMP1, CYP2E1, HPD, F12, C4B, AGXT, MTND4P20, CYP2C9, C4A, SLC10A1, HPN, UGT2B10, SERPINA7, F9, PROC, ACSM5, ALDH4A1, NR1H4, APOF, APOC1, F13B, ITIH3,
ENTPD5, GLYAT, INF2, BAAT, SERPINA11, MAOB, AOX1, PON1, PLGLB2, ACSM2A, AGT, PCK2, MLXIPL, ITIH4, SLC38A3, HPX, GBP7, HPR, ABCB4, BHMT, INHBC, SDS, SELENOP, FGB, RBP5,
CYP4F2, SLC2A2, ADH4, NAT2, MBL2, SERPINA1, GLYCTK, FMO5, TMEM176A, AGXT2, AMBP, SERPIND1, SLC22A1, CYP4A22, G6PC1, CFB, ADH1A, CYP2C18, C5, MAT1A, TLN1, HAO2, ARHGEF10L, CPB2, PGLYRP2
